# histone H4K20 methyltransferase activity

Organism: Homo sapiens
Source: Harmonizome dataset GO Molecular Function Annotations 2025
Set type: molecular function
Association: gene-molecular function associations from curated gene annotations
Measurement: association by literature curation

Genes (8):
- SMYD5 (SMYD family member 5)
- KMT5A (lysine methyltransferase 5A)
- TTLL12 (tubulin tyrosine ligase like 12)
- NSD2 (nuclear receptor binding SET domain protein 2)
- NSD1 (nuclear receptor binding SET domain protein 1)
- KMT5B (lysine methyltransferase 5B)
- KMT5C (lysine methyltransferase 5C)
- SETD4 (SET domain containing 4)

Link: http://amigo.geneontology.org/amigo/term/GO:0042799
